Structure: Eala
Species: Caenorhabditis elegans
Database: WormBase anatomy annotations
Description: embryonic cell
Identifier: WBbt:0006104
Parent terms: is a E lineage cell; is a embryonic cell

Genes expressed here (12):
- B0228.7 (S-methyl-5'-thioadenosine phosphorylase): uncertain, WBPaper00002318
- elt-2 (Transcription factor elt-2): WBPaper00040986; WBPaper00003129
- F22B7.9 (uncharacterized protein): WBPaper00002318
- F53H8.3 (Major facilitator superfamily (MFS) profile domain-containing protein): WBPaper00005281
- hcp-3 (Histone H3-like centromeric protein hcp-3): uncertain, WBPaper00005281
- hlh-2 (Helix-loop-helix protein hlh-2): WBPaper00002826
- med-1 (GATA-type domain-containing protein): WBPaper00004636
- nhr-79 (Nuclear hormone receptor family member nhr-79;Nuclear receptor domain-containing protein): WBPaper00040986; WBPaper00005281
- pha-4 (Defective pharyngeal development protein 4): WBPaper00040986; WBPaper00002565; WBPaper00031983
- rsks-1 (Ribosomal protein S6 kinase beta): WBPaper00005281
- srh-2 (G protein-coupled receptor;Serpentine Receptor, class H): WBPaper00002197
- unc-32 (V-type proton ATPase 116 kDa subunit a 1): WBPaper00002318

Genes expressed here: WBPaper00040986 (30):
- tbx-11 (Putative T-box protein 11)
- nhr-49 (NR LBD domain-containing protein;Nuclear hormone receptor family member nhr-49)
- fkh-4 (Forkhead box protein fkh-4)
- ges-1 (Gut esterase 1)
- ref-1 (Regulator of fusion ref-1)
- mel-28 (Protein mel-28)
- sup-37 (C2H2-type domain-containing protein)
- lin-13 (Zinc finger protein lin-13)
- nhr-69 (Nuclear hormone receptor family member nhr-69)
- hmg-1.2 (High mobility group protein 1.2)
- T22C8.3 (C2H2-type domain-containing protein)
- dhhc-10 (Palmitoyltransferase)
- lgmn-1 (legumain)
- eef-1A.1 (Elongation factor 1-alpha)
- saeg-2 (Suppressor of activated egl-4 protein 2)
- F16B12.6 (DUF7747 domain-containing protein)
- ceh-21 (Homeobox protein ceh-21)
- dpy-31 (Zinc metalloproteinase dpy-31)
- pgp-2 (ABC-type xenobiotic transporter)
- tps-2 (Alpha,alpha-trehalose-phosphate synthase;Trehalose-6-phosphate phosphatase C-terminal domain-containing protein)
- rbm-26 (C3H1-type domain-containing protein;RRM domain-containing protein)
- die-1 (C2H2-type domain-containing protein)
- attf-2 (AT hook Transcription Factor family)
- myrf-2 (Myelin regulatory factor homolog 2, N-terminal)
- sma-9 (Transcription factor sma-9)
- nhr-68 (NR LBD domain-containing protein;Nuclear hormone receptor family member nhr-68)
- pbrm-1 (Bromo domain-containing protein;HMG box domain-containing protein)
- mml-1 (BHLH domain-containing protein;Protein WBSCR14 homolog)
- zip-9 (BZIP domain-containing protein)
- egl-27 (Egg-laying defective protein 27;GATA-type domain-containing protein)
